Organism: Saccharomyces cerevisiae S288C
Source: Gene Ontology annotations
Aspect: molecular function
Evidence codes: IBA biological aspect of ancestor; IDA direct assay; IEA electronic annotation; RCA reviewed computational analysis

Genes annotated directly (1):
- MRI1: enables, IDA PMID:15215245; IEA; IBA; RCA (part of L-methionine salvage; occurs in cytosol; has input S-methyl-5-thio-alpha-D-ribose 1-phosphate(2-); has output S-methyl-5-thio-D-ribulose 1-phosphate(2-))

GO term: S-methyl-5-thioribose-1-phosphate isomerase activity
Catalysis of the reaction: S-methyl-5-thio-alpha-D-ribose 1-phosphate = S-methyl-5-thio-D-ribulose 1-phosphate.
Identifier: GO:0046523
Synonyms: 5-methylthioribose-1-phosphate isomerase activity
Parent terms: is a intramolecular oxidoreductase activity, interconverting aldoses and ketoses
